ZNF331 (zinc finger protein 331)
Homo sapiens, ChEA3 tissue library, other lower GI

Content: genes co-expressed with the factor in samples of this tissue

Co-expressed genes (300):
NR4A3, EGR3, MAP3K8, TRIB1, STARD9, ABCA8, RNF122, HAS1, REL, CSRNP1, NR4A1, ATF3, EBF2, FGF16, GPR183, EGR2, CMA1, PARP15, KLF2, CFLAR, SCHIP1, CTSG, GEM, CXCL2, ADAMTS16,
CLEC2D, RCAN1, WEE1, KCNV1, DNAJB4, CHD1, CCN1, RPAP2, ASB3, ZSCAN30, HERC4, ZNF280D, CH507-42P11.8, CYB5D1, EVI5, SFT2D2, INTS6, KYNU, WNT9A, SMAD2, RTP5, ATM, RALGAPA1, WDPCP, POU5F2,
RP11-631M6.3, ZNF451, NFATC1, HLA-DQA1, MCL1, PIAS2, CFAP69, RPL6P5, SCART1, ZNF480, ZNF562, MON2, JMJD1C, CCNH, TMEM182, TAS2R64P, UTRN, CNTNAP3B, CPLANE1, CYB5R4, SHPRH, NTM, BRWD1, AC000367.1, RGPD6,
UNC80, FAM241A, ATAD2B, MYO9A, CXCR6, ZBTB37, SMCHD1, RP11-117N2.2, NAIP, ITIH5, NOPCHAP1, LHFPL5, RNF152, PPP1R15B, PIK3C3, ZNF638, VPS13C, TIPARP, CEP68, CHD2, AC092881.1, ITK, NEDD4, NEGR1, BTLA,
KLF9, TCAF2, ZNF808, DDHD1, RP11-749H20.3, MBD5, ZC3H11D, DOCK7, AL023806.1, N4BP2L2, TET2, TRAPPC3L, MIPOL1, SECISBP2, PREX2, UBR1, MAS1LP1, ATXN7, PCM1, RP11-274B21.1, MDM4, CCDC171, TNFAIP3, CCDC125, ELF2,
RP11-536C10.3, FCRL1, SMG1P3, RC3H1, NEDD9, RANBP2, PTPN4, ANGPTL1, TAS2R30, CRYBG3, DYNAP, ZNF37A, ZNF264, HTRA4, GOLGB1, TESPA1, XRCC2, VMP1, LINC02898, MARK2P8, OR2B11, TAS2R19, TAS2R15P, GPRASP1, ZNF207,
XAF1, SMG1, MPHOSPH9, FOSB, CLN5, PPP1R12A, MAB21L3, ZMYM2, ALPK1, RAD51AP1P1, UBR5, SHOC1, ZNF37BP, RICTOR, TAS2R31, ABCA9, RLF, RP11-437B10.1, ANGEL2, SETX, BIRC6, CYSLTR2, ZNF841, AGO3, RP11-153M7.3,
LDLRAD4, DCLK1, AC008072.1, SPICE1, HACE1, ABL2, PDLIM3, ERCC6L2, TMC2, AP002962.1, USP15, C9orf72, GADL1, PHF20L1, ARID1B, ZNF484, TOGARAM1, KIAA0825, ZNF121, INPP4A, RPS4XP5, PTBP2, RP11-705C15.2, DELEC1, ARIH1,
USP34, CCDC169, BAZ2B, SLFN12L, MYCBP2, ZNG1A, WTIP, DNTTIP2, RP11-157K17.5, PDE7A, CYLD, UGGT2, MARCHF1, KIAA1328, LDHAL6CP, DYNC2H1, RP11-631M21.7, ADAM32, IGFL4, RORA, S100PBP, CLASP2, RNASEH2B, TRAF5, SPAG9,
SMG1P4, MKLN1, DZIP3, B4GALNT2, KLRD1, BBS9, USP33, ZDBF2, C11orf96, CYP46A1, TIGD1, SLC38A9, AC023271.1, SPG11, RP11-453N18.1, IGSF10, PPIP5K2, TECRL, CEP95, AP000769.1, INTU, ZNF141, SENP6, RAPGEF6, CEP43,
ODF2L, ZBED6, PCF11, IQCF3, SSBP2, RAB11FIP1P1, ZFC3H1, CCDC83, VPS8, RNF138P1, SCAF11, HDC, FRK, MORC3, DLC1, ARFGEF1, PHC3, PRDM5, KBTBD2, PHIP, FBXO15, OTULIN, RELCH, DPT, PNRC1,
ZMYM5, ZNF471, LINS1, RP11-484L7.2, HOOK3, NPAT, TEX9, ZNF736, RP11-329J18.4, ZBTB21, ZNF407, PUS7L, ZFYVE16, HECTD1, ZNF292, FER, STAG1, KLHL4, MGA, CRLF3, BPTF, BLTP1, ARID2, ATR, PLEKHG1
